sodium channel activity (GO:0005272)
Drosophila melanogaster, FlyEnrichr library GO Molecular Function 2018

Set type: genes annotated to a Gene Ontology molecular function

Genes (44):
CG11155, clumsy, Ekar, GluRIA, GluRIIA, GluRIIB, GluRIIC, GluRIID, Grik, Ir76b, Nach, NaCP60E, para, ppk, ppk10, ppk11, ppk12, ppk13, ppk14, ppk15, ppk16, ppk17, ppk18, ppk19, ppk20,
ppk21, ppk22, ppk23, ppk24, ppk25, ppk26, ppk27, ppk28, ppk29, ppk3, ppk30, ppk31, ppk5, ppk6, ppk7, ppk8, ppk9, rpk, tipE
